Organism: Homo sapiens
Source: Enrichr library Rummagene signatures
Set type: gene sets mined from supplementary tables of open-access papers
Resource: https://rummagene.com/

Labelled down (23):
ACBD4, AGPAT2, B3GAT1, B4GALT1, ELOVL6, ENPP1, G6PC1, MAT2A, MPC1, NAT1, NAT2, NDST3, NPC1L1, NUDT7, PFKFB1, PLAAT3, PLCG2, PLPP3, SLC22A1, SLC2A2, SLC4A4, SLCO2B1, STARD5

Set: PMC5560912-main.nxml--Down-regulated
Study: PMC5560912
